Organism: Homo sapiens
Source: Human Phenotype Ontology gene annotations

Genes with this phenotype in their diseases (1):
- DOCK2 (dedicator of cytokinesis 2): DOCK2 deficiency (OMIM:616433, 1/5)

Further genes annotated to more specific terms (28):
- AMOTL1 (angiomotin like 1)
- CACHD1 (cache domain containing 1)
- CCNQ (cyclin Q)
- CDK8 (cyclin dependent kinase 8)
- DACT1 (dishevelled binding antagonist of beta catenin 1)
- DDB1 (damage specific DNA binding protein 1)
- FREM1 (FRAS1 related extracellular matrix 1)
- IL10RB (interleukin 10 receptor subunit beta)
- JAK3 (Janus kinase 3)
- KIF7 (kinesin family member 7)
- LONP1 (lon peptidase 1, mitochondrial)
- MED16 (mediator complex subunit 16)
- MID1 (midline 1)
- MKKS (MKKS centrosomal shuttling protein)
- MNX1 (motor neuron and pancreas homeobox 1)
- PI4KA (phosphatidylinositol 4-kinase alpha)
- PIGN (phosphatidylinositol glycan anchor biosynthesis class N)
- POLR1B (RNA polymerase I subunit B)
- POLR1C (RNA polymerase I and III subunit C)
- POLR1D (RNA polymerase I and III subunit D)
- RECQL4 (RecQ like helicase 4)
- RNU12 (RNA, U12 small nuclear)
- SALL1 (spalt like transcription factor 1)
- SALL4 (spalt like transcription factor 4)
- SPINT2 (serine peptidase inhibitor, Kunitz type 2)
- TCOF1 (treacle ribosome biogenesis factor 1)
- TCTN3 (tectonic family member 3)
- UBR1 (ubiquitin protein ligase E3 component n-recognin 1)

Phenotype: Rectal fistula
The presence of a fistula affecting the rectum.
Identifier: HP:0100590
Parent terms: is a Abnormal rectum morphology; is a Urogenital fistula; is a Intestinal fistula
Child terms with annotated genes: Rectovaginal fistula (24); Rectoperineal fistula (4); Rectovestibular fistula (1); Rectourethral fistula (3)
